Relations of Homo sapiens CFAP298 in MSigDB transcription factor motif sets, through Pathway Commons

CFAP298 has its expression controlled by ELK1.